# polyphosphate catabolic process

Organism: Saccharomyces cerevisiae S288C
Source: Gene Ontology annotations
Aspect: biological process
Evidence codes: IBA biological aspect of ancestor; IDA direct assay; IGI genetic interaction; IMP mutant phenotype

The chemical reactions and pathways resulting in the breakdown of a polyphosphate, the anion or salt of polyphosphoric acid.

Genes annotated directly (4):
- DDP1 (polyphosphatase DDP1): involved in, IDA PMID:21775424
- PPN1 (endopolyphosphatase): involved in, IDA PMID:17009950; IBA
- PPN2 (putative serine/threonine-protein phosphatase): acts upstream of or within, IMP (part of cellular response to alkaline pH) PMID:39590716 | involved in, IDA PMID:28302909; IGI with PPN1 (part of cellular response to phosphate starvation) PMID:28302909; IMP PMID:28302909; IBA
- PPX1 (exopolyphosphatase): involved in, IMP PMID:7860598; IDA PMID:8157625

Identifier: GO:0006798
Synonyms: polyphosphate breakdown; polyphosphate catabolism; polyphosphate degradation
Parent terms: is a polyphosphate metabolic process; is a catabolic process
